Organism: Mus musculus
Source: miEAA, GO Annotations indirect mature

microRNAs (4):
mmu-miR-3097-3p mmu-miR-329-3p mmu-miR-362-3p mmu-miR-717

microRNA set: cleavage in ITS2 between 5.8S rRNA and LSU-rRNA of tricistronic rRNA transcript (SSU-rRNA, 5.8S rRNA, LSU-rRNA) (GO:0000448)
